TG(15:0/20:3n6/18:0)
Homo sapiens, Harmonizome dataset HMDB Metabolites of Enzymes

Link: http://www.hmdb.ca/metabolites/HMDB43484
Set type: metabolite
Association: protein-metabolite associations by manual literature curation
Measurement: association by literature curation

Genes (34):
APOA1 APOA4 APOA5 APOB APOC3 APOE CD36 CEL CES1 CETP CPT1A CPT1B CPT2 DGAT1 DGAT2 LIPA LIPC LIPE LIPF LIPG LPL MGLL MOGAT1 MOGAT2 MOGAT3
MTTP P4HB PLB1 PNLIP PNLIPRP1 PNLIPRP2 PNPLA3 PNPLA4 SLC27A1
